Relations of Homo sapiens LRRC56 in MSigDB transcription factor motif sets, through Pathway Commons

LRRC56 has its expression controlled by TFDP1.